# glycosphingolipid binding

Organism: Sus scrofa
Source: Gene Ontology annotations
Aspect: molecular function
Evidence codes: IEA electronic annotation

Binding to glycosphingolipid, a compound with residues of sphingoid and at least one monosaccharide.

Genes annotated directly (2):
- LAMA1 (laminin subunit alpha 1): enables, IEA
- PLEKHA8 (pleckstrin homology domain containing A8): enables, IEA

Further genes annotated to more specific terms (5):
- CLIP3 (CAP-Gly domain containing linker protein 3)
- EPDR1 (ependymin related 1)
- MAG (myelin associated glycoprotein)
- PSAP (prosaposin)
- RTN4R (reticulon 4 receptor)

Identifier: GO:0043208
Parent terms: is a sphingolipid binding; is a glycolipid binding
Child terms with annotated genes: ganglioside binding (5)
